Gene list: GOBP_RETROGRADE_VESICLE_MEDIATED_TRANSPORT_GOLGI_TO_ENDOPLASMIC_RETICULUM
Species: Homo sapiens
Database: MSigDB 2026.2.Hs, GO biological process
Description: retrograde vesicle-mediated transport, Golgi to endoplasmic reticulum
Exact source: GO:0006890

Members (57):
- BICD2 (BICD cargo adaptor 2)
- ARF1 (ARF GTPase 1)
- COPG2 (coat protein complex I subunit gamma 2)
- SEC22B (SEC22 homolog B, vesicle trafficking protein)
- ERGIC1 (endoplasmic reticulum-golgi intermediate compartment 1)
- TMF1 (TATA element modulatory factor 1)
- ERGIC3 (ERGIC and golgi 3)
- KDELR1 (KDEL endoplasmic reticulum protein retention receptor 1)
- ARFGAP3 (ARF GTPase activating protein 3)
- HTT (huntingtin)
- RAB6C (RAB6C, member RAS oncogene family)
- COPG1 (coat protein complex I subunit gamma 1)
- SCYL1 (SCY1 like pseudokinase 1)
- PITPNB (phosphatidylinositol transfer protein beta)
- NBAS (NBAS subunit of NRZ tethering complex)
- BNIP1 (BCL2 interacting protein 1)
- STX5 (syntaxin 5)
- LMAN2 (lectin, mannose binding 2)
- BET1L (Bet1 golgi vesicular membrane trafficking protein like)
- COPZ2 (coat protein complex I subunit zeta 2)
- COG4 (component of oligomeric golgi complex 4)
- COPZ1 (coat protein complex I subunit zeta 1)
- RAB6A (RAB6A, member RAS oncogene family)
- RAB41 (RAB41, member RAS oncogene family)
- RINT1 (RAD50 interactor 1)
- COG3 (component of oligomeric golgi complex 3)
- TAPBP (TAP binding protein)
- USE1 (unconventional SNARE in the ER 1)
- ATP9A (ATPase phospholipid transporting 9A)
- TMEM115 (transmembrane protein 115)
- RAB33B (RAB33B, member RAS oncogene family)
- COPB1 (coat protein complex I subunit beta 1)
- TMED10 (transmembrane p24 trafficking protein 10)
- UVRAG (UV radiation resistance associated)
- PLPP3 (phospholipid phosphatase 3)
- COPE (coat protein complex I subunit epsilon)
- ARF5 (ARF GTPase 5)
- COPA (coat protein complex I subunit alpha)
- KDELR3 (KDEL endoplasmic reticulum protein retention receptor 3)
- ARF4 (ARF GTPase 4)
- ERGIC2 (ERGIC and golgi 2)
- ARF3 (ARF GTPase 3)
- RAB6D (RAB6D, member RAS oncogene family)
- COG7 (component of oligomeric golgi complex 7)
- ARCN1 (archain 1 coat protein complex I subunit delta)
- ZW10 (zw10 kinetochore protein)
- RER1 (retention in endoplasmic reticulum sorting receptor 1)
- SCFD1 (sec1 family domain containing 1)
- KIF1C (kinesin family member 1C)
- RAB6B (RAB6B, member RAS oncogene family)
- GBF1 (golgi brefeldin A resistant guanine nucleotide exchange factor 1)
- ARFGAP2 (ARF GTPase activating protein 2)
- COPB2 (coat protein complex I subunit beta 2)
- ATP9B (ATPase phospholipid transporting 9B)
- KDELR2 (KDEL endoplasmic reticulum protein retention receptor 2)
- STX18 (syntaxin 18)
- PSMD14 (proteasome 26S subunit, non-ATPase 14)
